GO term: negative regulation of transport
Species: Pseudomonas aeruginosa PAO1
Database: Gene Ontology annotations
Description: Any process that stops, prevents, or reduces the frequency, rate or extent of the directed movement of substances (such as macromolecules, small molecules, ions) into, out of or within a cell, or between cells, by means of some agent such as a transporter or pore.
Identifier: GO:0051051
Synonyms: down regulation of transport; down-regulation of transport; downregulation of transport
Parent terms: is a negative regulation of biological process; is a regulation of transport
Regulates: negatively regulates transport
Child terms with annotated genes: negative regulation of transporter activity (4); negative regulation of transmembrane transport (6); negative regulation of monoatomic ion transport (1); negative regulation of secretion (12); negative regulation of protein transport (13); negative regulation of oligopeptide transport (1)
Aspect: biological process
Evidence codes: IMP mutant phenotype

Genes annotated directly (2):
- nalD (transcriptional regulator): involved in, IMP PMID:15855496
- PA3045 (two-component response regulator): involved in, IMP PMID:21205015

Further genes annotated to more specific terms (19):
- cif (CFTR inhibitory factor)
- exsA (exoenzyme S transcriptional regulator ExsA)
- exsD (hypothetical protein)
- mexR (multidrug resistance operon repressor MexR)
- mexT (transcriptional regulator MexT)
- nalC (transcriptional regulator)
- napD (nitrate reductase biosynthesis protein NapD)
- nfxB (transcriptional regulator NfxB)
- PA1699 (hypothetical protein)
- PA1711 (hypothetical protein)
- PA2020 (transcriptional regulator)
- PA2491 (oxidoreductase)
- PA4499 (transcriptional regulator)
- pcrD (type III secretory apparatus protein PcrD)
- pcrG (type III secretion regulator)
- phoU (phosphate uptake regulatory protein PhoU)
- popN (type III secretion outer membrane protein PopN)
- pppA (serine/threonine phosphatase)
- ptrA (repressor PtrA)
